# PMID21967808CR-16

Organism: Homo sapiens
Source: Probes & Drugs

Targets (6):
- TIE1 (tyrosine kinase with immunoglobulin like and EGF like domains 1): inhibitor
- MET (MET proto-oncogene, receptor tyrosine kinase): inhibitor; biochemical pActivity 7.62; cellular pActivity 7.58
- SBK3 (SH3 domain binding kinase family member 3): inhibitor
- INSR (insulin receptor): biochemical pActivity 5.85
- IRAK3 (interleukin 1 receptor associated kinase 3): inhibitor
- ULK1 (unc-51 like autophagy activating kinase 1): inhibitor
